Organism: Homo sapiens
Source: miEAA, NPInter mature

microRNAs (37):
hsa-miR-548d-3p hsa-miR-212-5p hsa-miR-603 hsa-miR-641 hsa-miR-362-3p hsa-miR-329-3p hsa-miR-1305 hsa-miR-502-5p hsa-miR-208b-3p hsa-miR-18a-3p hsa-miR-506-3p hsa-miR-1197 hsa-miR-3129-5p hsa-miR-1236-3p hsa-miR-1244 hsa-miR-548e-3p hsa-miR-494-3p hsa-miR-3156-5p hsa-miR-499a-3p hsa-miR-335-3p hsa-miR-548u hsa-miR-578 hsa-miR-1323 hsa-miR-548o-3p hsa-miR-2355-5p
hsa-miR-199b-3p hsa-miR-501-3p hsa-miR-378b hsa-miR-425-3p hsa-miR-511-5p hsa-miR-548a-3p hsa-miR-584-5p hsa-miR-124-3p hsa-miR-106b-3p hsa-miR-132-3p hsa-miR-199a-3p hsa-miR-208a-3p

microRNA set: TTC14
